Relations of Homo sapiens WDFY1 in MSigDB transcription factor motif sets, through Pathway Commons

WDFY1 has its expression controlled by REPIN1; SREBF1.